microRNA set: NONMMUG012303
Species: Mus musculus
Database: miEAA, NPInter mature

microRNAs (9):
- mmu-miR-339-5p
- mmu-miR-874-3p
- mmu-miR-211-5p
- mmu-miR-7670-3p
- mmu-miR-296-5p
- mmu-miR-129-2-3p
- mmu-miR-7061-3p
- mmu-miR-204-5p
- mmu-miR-5129-3p
